Selective Tooth Agenesis 1
Homo sapiens, Rat Genome Database disease ontology annotations

Identifier: DOID:9005151
Synonyms: HYD1; Hypodontia Oligodontia 1; SECOND PREMOLARS AND THIRD MOLARS, ABSENCE OF; Selective tooth agenesis 1, with or without orofacial cleft; STHAG1
Parent terms: is a tooth agenesis
Evidence codes: IAGP association of genotype and phenotype

Genes annotated directly (2):
- BMPR2 (bone morphogenetic protein receptor type 2): IAGP from ClinVar PMID:25741868
- MSX1 (msh homeobox 1): IAGP from ClinVar; IAGP from OMIM; IAGP from ClinVar PMID:12807959; 1 more
